positive regulation of proteasomal protein catabolic process
Rattus norvegicus, Gene Ontology annotations

Any process that activates or increases the frequency, rate or extent of proteasomal protein catabolic process.

Identifier: GO:1901800
Synonyms: activation of proteasome-mediated protein catabolic process; activation of proteasome-mediated protein catabolism; positive regulation of proteasome-mediated protein catabolic process; positive regulation of proteasome-mediated protein catabolism; up regulation of proteasomal protein catabolic process; up regulation of proteasome-mediated protein catabolic process
Parent terms: is a positive regulation of protein catabolic process; is a regulation of proteasomal protein catabolic process
Regulates: positively regulates proteasomal protein catabolic process
Child terms with annotated genes: positive regulation of proteasomal ubiquitin-dependent protein catabolic process (80); positive regulation of ERAD pathway (17)
Aspect: biological process
Evidence codes: IDA direct assay; IEA electronic annotation; ISO sequence orthology; ISS sequence or structural similarity

Genes annotated directly (7):
- Xbp1 (X-box binding protein 1): acts upstream of or within, ISO
- Dab2ip (DAB2 interacting protein): involved in, ISS; ISO
- Nupr1 (nuclear protein 1, transcriptional regulator): involved in, ISS; IEA
- Fmr1 (fragile X messenger ribonucleoprotein 1): involved in, ISS; ISO
- Ecscr (endothelial cell surface expressed chemotaxis and apoptosis regulator): acts upstream of or within, ISO
- Rnf40 (ring finger protein 40): involved in, IDA PMID:12121982
- Oaz1 (ornithine decarboxylase antizyme 1): involved in, IDA PMID:12359729

Genes annotated directly: involved in, IEA; ISO (4):
Prkn Tmtc3 Ddrgk1 Fbxw7

Genes annotated directly: involved in, ISO (6):
- Trem2 (triggering receptor expressed on myeloid cells 2)
- Neurl3 (neuralized E3 ubiquitin protein ligase 3)
- Kcne2 (potassium voltage-gated channel subfamily E regulatory subunit 2)
- Osbpl7 (oxysterol binding protein-like 7)
- Ppef1 (protein phosphatase with EF-hand domain 1)
- Bag2 (BAG cochaperone 2)

Further genes annotated to more specific terms (94):
Akt1, Atg7, Atxn3, Aurka, Axin1, Axin2, Bag6, Bbs7, Bcap31, Cav1, Cbfa2t3, Ccdc6, Cdc20, Chfr, Clu, Cop1, Csnk1a1, Csnk1d, Csnk1e, Dab2, Dda1, Det1, Dnajb2, Dvl1, Fbxo22,
Fbxw8, Fzr1, Gabarap, Gba1, Gclc, Gsk3a, Gsk3b, Hamp, Herpud1, Hspa1a, Hspa1b, Hspbp1, Il33, Klhl40, Lrrk2, Mapk8, Mapk9, Mdm2, Mtor, Nkd2, Nop53, Nub1, Pabir1, Paqr3, Pias1,
Plk1, Plk2, Plk3, Prickle1, Psen1, Psen2, Psmd10, Rack1, Rad23a, Rbx1, Rchy1, Rnf180, Rnf185, Rnft1, Rnft2, Set, Setsip, Sgta, Sh3rf2, Sik2, Sirt1, Sirt2, Sirt6, Socs5, Stub1,
Sumo1, Sumo2, Taf1, Tf, Tmem259, Tmem67, Tmx1, Trib1, Trib2, Trib3, Ube2v2, Ubqln1, Ubqln2, Usp13, Usp5, Vcp, Zer1, Zfand2a, Zyg11b
